Disease: Chanarin-Dorfman syndrome
Species: Caenorhabditis elegans
Database: Alliance of Genome Resources disease annotations
Description: A lipid storage disease that is characterized by accumulation of triglycerides in the cytoplasm of leukocytes, muscle, liver, fibroblasts, and other tissues.
Identifier: DOID:0050729
Synonyms: ABHD5-RELATED CONDITION; CDS; Chanarin-Dorfman disease; DCS; ichthyosiform erythroderma with leukocyte vacuolation; ichthyotic neutral lipid storage disease
Parent terms: is a autosomal recessive congenital ichthyosis; is a muscular disease; is a lipid storage disease
Evidence codes: IEA electronic annotation; IMP mutant phenotype

Associated genes (4):
- abhd-5.1 (Abhydrolase domain-containing protein abhd-5.1): implicated via orthology, IEA based on ABHD5 (Hsa), Abhd5 (Mmu), ICT1 (Sce)
- abhd-5.2 (Abhydrolase domain-containing protein abhd-5.2): implicated via orthology, IEA based on ABHD5 (Hsa), Abhd5 (Mmu), ICT1 (Sce) | implicated, IMP PMID:26083785
- atgl-1 (PNPLA domain-containing protein;Patatin-like phospholipase domain-containing protein atgl-1): implicated, IMP (xd310) PMID:33034119; IMP (xd314) PMID:33034119
- lid-1 (AB hydrolase-1 domain-containing protein;Abhydrolase domain-containing protein lid-1): implicated, IMP (xd288) PMID:33034119 | implicated via orthology, IEA based on ABHD5 (Hsa), Abhd5 (Mmu), ICT1 (Sce)
